# partial embryonic lethality during organogenesis

Organism: Mus musculus (genes given as human orthologs)
Source: Harmonizome dataset MPO Gene-Phenotype Associations
Set type: phenotype
Association: gene-phenotype associations from phenotyping studies of knockout mice
Measurement: association by various assays depending on phenotype

the appearance of lower than Mendelian ratios of organisms of a given genotype due to death of some, but not all of the organisms between embryo turning and the completion of organogenesis (Mus: E9-9.5 to less than E14) (Mammalian Phenotype Ontology, MP_0011108)

Genes (229):
ACVR2A, AFF4, AIP, AMBRA1, AMN, AMOT, ANGPTL6, APOB, ARID3A, AXIN2, BBS1, BBS4, BCL2L11, BMP4, BMP8B, BRAF, BRCA2, BRD1, C1GALT1C1, CAPNS1, CASP8, CCN1, CEP41, CHD7, CIAPIN1,
CITED2, COMMD1, CREBBP, CSNK2A1, DAG1, DBH, DICER1, DLL4, DNM1L, DNMT3B, DPH1, DYRK1A, DZIP1, E2F3, ECE1, EGFR, ELAVL1, ELF3, EP300, EPAS1, ERBB3, ERCC1, ERF, ETV6, F10,
F2, F2R, F3, F5, FBN1, FBXW8, FGFR1, FLNB, FLRT2, FLRT3, FLT1, FLVCR1, FN1, FOXC2, FOXI3, FOXP4, FOXQ1, G6PD, GAB1, GATA1, GCK, GCM2, GFUS, GJB3, GLI3,
GLRX3, GNE, GRHL2, GRIP1, GRK2, HAND1, HDAC2, HEG1, HES1, HHEX, HIF1A, HMGCL, HMGN1, HOPX, HOXA13, HSD17B2, HSPG2, HTR2B, HUWE1, IFT38, IFT57, IFT88, IHH, IMPA1, INPP5E,
INSM1, INTU, ITGA4, ITGA7, ITGAV, ITGB1, ITGB8, JARID2, JUN, JUP, KAT2A, KDM6A, KDM8, KIT, KRT8, LAMC1, LBX1, LCMT1, LDHA, LEFTY1, LHX1, MAF, MAP2K1, MAPK14, MB,
MDFI, MDM4, MECOM, MEIS1, MFN1, MFN2, MKS1, MTTP, NACA, NCF4, NCOA6, NEK7, NELFB, NES, NODAL, NR2C2, OSR1, PARVA, PATZ1, PAX3, PCNA, PDGFA, PDGFRA, PDPN, PEG3,
PHACTR4, PHF13, PHOX2B, PIK3CB, PITX1, PITX2, PKD1, PKD2, PLOD3, PON3, POU2F1, PPARD, PRDM6, PRKCI, PRKD1, PTCH1, PTEN, PTK2, PTPRJ, RAB23, RAD9B, RAF1, RBMS1, RFX3, RIF1,
RIGI, RLIM, SAFB, SALL1, SALL4, SCRIB, SECISBP2, SEL1L, SHH, SHOX2, SIRT1, SLC39A4, SMCHD1, SMN1, SOCS3, SOS1, SOX7, SPTAN1, SREBF1, SSBP3, STAG1, SULF2, SUPV3L1, TBP, TBX2,
TBX3, TBXT, TFPI, TGFB1, TGIF1, TH, TIE1, TMEM14C, TMSB4X, TNRC6A, TP53, TRA2B, TRIM71, TRPM6, TSC2, TTN, UBC, VDAC1, VEGFA, VHL, VPS26A, WNT11, WNT3A, WT1, XPA,
XRCC2, YWHAQ, ZFP36L1, ZFPM1

Link: http://www.informatics.jax.org/searches/Phat.cgi?id=MP:0011108
